Disease: hypertrophic cardiomyopathy 25
Species: Rattus norvegicus
Database: Alliance of Genome Resources disease annotations
Description: A familial hypertrophic cardiomyopathy that has material basis in heterozygous mutation in the TCAP gene on chromosome 17q12.
Identifier: DOID:0110328
Synonyms: cardiomyopathy familial hypertrophic 25; CMH25
Parent terms: is a familial hypertrophic cardiomyopathy; is a dilated cardiomyopathy
Evidence codes: IEA electronic annotation

Associated genes (1):
- Tcap (titin-cap): implicated via orthology, IEA based on TCAP (Hsa)
